MP_SPASTICITY
Mus musculus, MSigDB 2026.2.Mm, Mammalian Phenotype Ontology

a motor disorder characterized by a velocity-dependent increase in tonic stretch reflexes with increased muscle tone, exaggerated (hyperexcitable) tendon reflexes and increased resistance to stretch

Exact source: MP:0012051

Members (10):
Ankfy1 Hgsnat Ubap1 Mdga2 Dnajc11 Reep1 Tardbp Hspd1 Gbe1 Pmp22
